Set: mir153
Organism: Homo sapiens
Source: Harmonizome dataset GeneRIF Biological Term Annotations
Set type: biological term
Association: gene-biological term associations from literature-supported statements describing functions of genes
Measurement: association by literature curation

Genes (10):
- MIRLET7D (microRNA let-7d)
- MIR145 (microRNA 145)
- MIR137 (microRNA 137)
- MIR153-1 (microRNA 153-1)
- SNCA (synuclein alpha)
- ADAM19 (ADAM metallopeptidase domain 19)
- PTEN (phosphatase and tensin homolog)
- MIR153-2 (microRNA 153-2)
- APP (amyloid beta precursor protein)
- MIR181B1 (microRNA 181b-1)
